intestine
Brugia malayi, WormBase anatomy annotations

A chain of very large cuboidal cells forming a wide central lumen in which food arrives from the posterior pharynx, is digested, and from which waste products proceed to the rectum.  Intestinal rings form in groups of two and four cells surrounding the common lumen; thus the epithelium is only one cell deep at any point, with neighboring cells firmly secured to their neighbors by apical adherens junctions.  These cells have very large nuclei and many large vacuoles, yolk granules, and other inclusions; the latter increase in number and electron density as the animal ages.

Identifier: WBbt:0005772
Parent terms: is a organ; part of digestive tract; part of alimentary system

Genes expressed here (1):
- Bma-dpy-31 (Uncharacterized protein;Zinc metalloproteinase toh-2 precursor, putative): WBPaper00035463
